sensory perception (GO:0007600)
Caenorhabditis elegans, WormEnrichr library GO Biological Process 2018

Set type: genes annotated to a Gene Ontology biological process

Genes (18):
gcy-28 bas-1 tmc-1 osm-6 gsa-1 ceh-36 cng-1 che-12 glc-3 hen-1 unc-97 egl-47 scd-2 gur-3 lite-1 pkc-1 arl-13 sra-10
